Gene list: TG(20:3(5Z,8Z,11Z)/20:3(5Z,8Z,11Z)/20:5(5Z,8Z,11Z,14Z,17Z))
Species: Homo sapiens
Database: Harmonizome dataset HMDB Metabolites of Enzymes
Link: http://www.hmdb.ca/metabolites/HMDB51099
Set type: metabolite
Association: protein-metabolite associations by manual literature curation
Measurement: association by literature curation

Genes (34):
- APOA1 (apolipoprotein A1)
- APOA4 (apolipoprotein A4)
- APOA5 (apolipoprotein A5)
- APOB (apolipoprotein B)
- APOC3 (apolipoprotein C3)
- APOE (apolipoprotein E)
- CD36 (CD36 molecule (CD36 blood group))
- CEL (carboxyl ester lipase)
- CES1 (carboxylesterase 1)
- CETP (cholesteryl ester transfer protein)
- CPT1A (carnitine palmitoyltransferase 1A)
- CPT1B (carnitine palmitoyltransferase 1B)
- CPT2 (carnitine palmitoyltransferase 2)
- DGAT1 (diacylglycerol O-acyltransferase 1)
- DGAT2 (diacylglycerol O-acyltransferase 2)
- LIPA (lipase A, lysosomal acid type)
- LIPC (lipase C, hepatic type)
- LIPE (lipase E, hormone sensitive type)
- LIPF (lipase F, gastric type)
- LIPG (lipase G, endothelial type)
- LPL (lipoprotein lipase)
- MGLL (monoglyceride lipase)
- MOGAT1 (monoacylglycerol O-acyltransferase 1)
- MOGAT2 (monoacylglycerol O-acyltransferase 2)
- MOGAT3 (monoacylglycerol O-acyltransferase 3)
- MTTP (microsomal triglyceride transfer protein)
- P4HB (prolyl 4-hydroxylase subunit beta)
- PLB1 (phospholipase B1)
- PNLIP (pancreatic lipase)
- PNLIPRP1 (pancreatic lipase related protein 1)
- PNLIPRP2 (pancreatic lipase related protein 2 (gene/pseudogene))
- PNPLA3 (patatin like domain 3, 1-acylglycerol-3-phosphate O-acyltransferase)
- PNPLA4 (patatin like domain 4, phospholipase and triacylglycerol lipase)
- SLC27A1 (solute carrier family 27 member 1)
